Organism: Caenorhabditis elegans
Source: Gene Ontology annotations
Aspect: cellular component
Evidence codes: IBA biological aspect of ancestor; IEA electronic annotation

Genes annotated directly (3):
- pold-2: part of, IBA; IEA
- R04F11.3: part of, IEA; IBA
- pold-1: part of, IBA; IEA

GO term: delta DNA polymerase complex
A multimeric DNA polymerase enzyme complex which differs in composition amongst species; in humans it is a heterotetramer of four subunits of approximately 125, 50, 68 and 12kDa, while in S. cerevisiae, it has three different subunits which form a heterotrimer, and the active enzyme is a dimer of this heterotrimer. Functions in DNA replication, mismatch repair and excision repair.
Identifier: GO:0043625
Synonyms: delta-DNA polymerase complex
Parent terms: is a DNA polymerase complex; is a nuclear protein-containing complex; part of nuclear replisome
